Serum amyloid P-component (APCS)
Therapeutic Target Database, clinical trial target

Gene: APCS
Synonyms: SAP; APCS; 9.5S alpha-1-glycoprotein
Class: Pentraxin family
Function: Can interact with DNA and histones and may scavenge nuclear material released from damaged circulating cells. May also function as a calcium-dependent lectin.

Drugs by highest clinical status
Phase 3: Zinpentraxin alfa
Phase 1/2: CPHPC (modulator)
Phase 1: GSK2398852; GSK-2315698
